Organism: Drosophila melanogaster
Source: Alliance of Genome Resources curated wild-type expression

Genes expressed here (3):
- Mmp2 (Matrix metalloproteinase 2): (adult stage, in situ reporter) PMID:23766327; (adult stage, in situ reporter) PMID:22592945
- Ntan1 (N-terminal amidohydrolase 1): (adult stage, in situ reporter) PMID:22592945
- Trpgamma (Transient receptor potential cation channel gamma): (P-stage, in situ reporter) PMID:35225404

Further genes annotated to more specific terms (3):
- acj6 (abnormal chemosensory jump 6)
- ptc (patched)
- Tdc2 (Tyrosine decarboxylase 2)

Structure: adult multiglomerular antennal lobe projection neuron
Antennal lobe projection neuron of the adult that arborizes in more than one antennal lobe glomerulus.
Identifier: FBbt:00007441
Synonyms: AL_mPN
Parent terms: is a multiglomerular antennal lobe projection neuron; is a adult antennal lobe projection neuron
Child terms with annotated genes: transverse antennal lobe tract 2 projection neuron 1 (1); adult panglomerular antennal lobe projection neuron (1); adult multiglomerular antennal lobe projection neuron of SEZ (1); adult multiglomerular antennal lobe projection neuron adPN (1)
